microRNA set: microtubule-based peroxisome localization (GO:0060152)
Species: Homo sapiens
Database: miEAA, GO Annotations indirect mature

microRNAs (39):
hsa-miR-106a-3p, hsa-miR-1237-3p, hsa-miR-1248, hsa-miR-130a-3p, hsa-miR-130b-3p, hsa-miR-15a-5p, hsa-miR-15b-5p, hsa-miR-16-5p, hsa-miR-195-5p, hsa-miR-196a-5p, hsa-miR-197-3p, hsa-miR-221-3p, hsa-miR-301a-3p, hsa-miR-301b-3p, hsa-miR-3140-5p, hsa-miR-3616-5p, hsa-miR-3666, hsa-miR-374c-5p, hsa-miR-3925-3p, hsa-miR-3929, hsa-miR-4295, hsa-miR-4452, hsa-miR-4478, hsa-miR-454-3p, hsa-miR-4540,
hsa-miR-4680-3p, hsa-miR-4795-5p, hsa-miR-515-5p, hsa-miR-519a-3p, hsa-miR-519b-3p, hsa-miR-519c-3p, hsa-miR-519e-5p, hsa-miR-554, hsa-miR-573, hsa-miR-590-3p, hsa-miR-655-3p, hsa-miR-6838-3p, hsa-miR-6868-3p, hsa-miR-766-3p
